hsa-miR-4480
Homo sapiens, Harmonizome dataset TargetScan Predicted Conserved microRNA Targets

Link: http://www.targetscan.org/cgi-bin/targetscan/vert_70/targetscan.cgi?mirg=hsa-miR-4480
Set type: microRNA
Association: target gene-microRNA associations predicted using conserved miRNA seed sequences
Measurement: association by computational motif search

Genes (238):
TVP23B, NDUFA8, PPM1A, HNRNPAB, TVP23C, GID4, CLEC16A, LAMC1, PDE8B, FAM47E, ARHGEF5, PLEKHH2, RANBP10, PIAS1, CDH11, TMEM144, MVB12B, PGK1, ANKRD12, GPD1L, ARID4B, OPA3, PDE4DIP, EIF2S1, LMO3,
ZBTB44, POFUT3, PTPRS, GRIA2, MAX, CD160, HAPSTR1, FOXO1, IRF2BP2, CASP7, RAD54L2, GPR156, LHX9, MEX3C, OTUD3, PIM1, PATZ1, PAPOLG, STX6, RAP1GDS1, NR3C1, CACUL1, KLHL3, KCNE5, SERTAD2,
NDN, GPCPD1, CHP1, HIPK2, PAFAH1B2, NLGN2, ATXN1L, ZNF76, KAT6B, CCDC71L, EPB41, CPEB4, GREM1, POU2F1, ALG9, NAPB, ANKS1A, DCAF10, GABBR2, PHF8, ZFP91, TBC1D12, TTC7B, GATM, ST13,
CALM1, TSPAN33, FBXO41, TRPS1, GALNTL6, FAM76A, SKI, TTYH3, BLTP3A, HMG20A, MTPN, OSER1, TTC28, TET3, CCL28, HDAC2, RHBDD1, NUFIP2, MAPRE2, KHDC4, GDF6, TLCD4, MAT2A, GRIA1, ARHGAP1,
SLC2A13, UACA, FBXW11, PRICKLE2, PFN2, OTUD5, SLC25A12, ENC1, TSHZ3, DCAF1, TFAP2A, MON2, MN1, SYT2, SRA1, PPP1R1A, C1orf122, RPS6KA3, AKAP1, STXBP5L, HSF5, RIMS4, TLL2, THRB, YPEL4,
VTI1A, SH3PXD2A, RBMS1, METTL8, DENR, SRSF1, HDAC7, SMG1, NFAM1, DDX3X, RBM17, KMT2D, LIN7C, REPS2, ST18, GPR173, SYN1, MIB1, TEAD1, TBX15, KIAA0040, ZNF385A, UHMK1, DMRTA2, PDAP1,
A1CF, SLF2, TTPAL, CALN1, FMR1, QTMAN, SLITRK5, PIK3R1, FBXW2, TENT5C, BTG1, WDR43, TGFB3, MOB1B, SF3B3, ZSWIM5, RALGAPB, NSD1, F5, FBXO40, XRRA1, TXLNG, GYS1, ARF3, C19orf47,
KHNYN, INO80D, COG5, EDAR, FZD4, MYO1C, NACC1, DNAJB2, DGKZ, SORCS1, PICALM, INPP5K, NCS1, SYNCRIP, HDX, JOSD1, TAB3, CCDC149, MFAP3, HCFC1, ADAT2, SSPN, LNPK, ZHX3, PDK3,
NMT1, CSRNP3, GFAP, KLHL31, SLC12A6, B4GALT5, NXPH3, LRRC8A, BCL2L2, TCF4, LARP4, ZBTB7A, ELK4, TRABD2B, LRATD1, PLEKHM3, MDM4, MLEC, RRM2B, PCDH19, MAPK14, TMEM26, ZNF512B, AAK1, LSAMP,
EHF, APPBP2, NPTX1, N4BP3, BNC2, SLC7A14, TNRC6B, FKBP5, CASK, RIMS3, QKI, ANKS6, GATAD2B
